Organism: Danio rerio
Source: FishEnrichr library GO Biological Process GeneRIF Predicted zscore
Set type: genes predicted for the term from their co-expression with genes already linked to it

Genes (79):
- tnfa (tumor necrosis factor a (TNF superfamily, member 2))
- gna12a (G protein subunit alpha 12a)
- nes (nestin)
- fzd2 (frizzled class receptor 2)
- havcr1 (hepatitis A virus cellular receptor 1)
- cd180 (CD180 molecule)
- rfng (RFNG O-fucosylpeptide 3-beta-N-acetylglucosaminyltransferase)
- il6 (interleukin 6 (interferon, beta 2))
- lyn (LYN proto-oncogene, Src family tyrosine kinase)
- tspan36 (tetraspanin 36)
- ifi30a (IFI30 lysosomal thiol reductase a)
- col12a1b (collagen, type XII, alpha 1b)
- entpd1 (ectonucleoside triphosphate diphosphohydrolase 1)
- kitlga (kit ligand a)
- atp6v0ca (ATPase H+ transporting V0 subunit ca)
- pdgfrb (platelet-derived growth factor receptor, beta polypeptide)
- ccdc80 (coiled-coil domain containing 80)
- mcamb (melanoma cell adhesion molecule b)
- csf3a (colony stimulating factor 3 (granulocyte) a)
- cxcl8a (C-X-C motif chemokine ligand 8a)
- ctsk (cathepsin K)
- snx5 (sorting nexin 5)
- cd2ap (CD2 associated protein)
- tnfrsf1a (tumor necrosis factor receptor superfamily, member 1a)
- pmaip1 (phorbol-12-myristate-13-acetate-induced protein 1)
- cbfb (core-binding factor subunit beta)
- dusp6 (dual specificity phosphatase 6)
- ddit3 (DNA damage inducible transcript 3)
- rgs2 (regulator of G protein signaling 2)
- pdgfra (platelet-derived growth factor receptor, alpha polypeptide)
- tlr5b (toll-like receptor 5b)
- mpeg1.1 (macrophage expressed 1, tandem duplicate 1)
- msna (moesin a)
- tnfb (tumor necrosis factor b (TNF superfamily, member 2))
- piezo1 (piezo type mechanosensitive ion channel component 1 (Er blood group))
- tlr5a (toll-like receptor 5a)
- runx1 (RUNX family transcription factor 1)
- igf2b (insulin like growth factor 2b)
- grna (granulin a)
- tmsb4x (thymosin beta 4 X-linked)
- irf3 (interferon regulatory factor 3)
- spi1b (Spi-1 proto-oncogene b)
- col12a1a (collagen, type XII, alpha 1a)
- irf7 (interferon regulatory factor 7)
- pitpnaa (phosphatidylinositol transfer protein, alpha a)
- tgfb1a (transforming growth factor, beta 1a)
- scube3 (signal peptide, CUB domain, EGF-like 3)
- hspg2 (heparan sulfate proteoglycan 2)
- mmp13a.1 (matrix metallopeptidase 13a, tandem duplicate 1)
- robo4 (roundabout, axon guidance receptor, homolog 4 (Drosophila))
- inpp5d (inositol polyphosphate-5-phosphatase D)
- gpr132b (G protein-coupled receptor 132b)
- mmp14b (matrix metallopeptidase 14b (membrane-inserted))
- erbb2 (erb-b2 receptor tyrosine kinase 2)
- myo1cb (myosin Ic, paralog b)
- enpp1 (ectonucleotide pyrophosphatase/phosphodiesterase 1)
- mafba (MAF bZIP transcription factor Ba)
- rab11a (RAB11a, member RAS oncogene family)
- fn1a (fibronectin 1a)
- irf8 (interferon regulatory factor 8)
- ctsba (cathepsin Ba)
- slc7a7 (solute carrier family 7 member 7)
- tbx2b (T-box transcription factor 2b)
- smad1 (SMAD family member 1)
- mmp9 (matrix metallopeptidase 9)
- myh10 (myosin, heavy chain 10, non-muscle)
- krt8 (keratin 8)
- syk (spleen tyrosine kinase)
- srgap2 (SLIT-ROBO Rho GTPase activating protein 2)
- canx (calnexin)
- lbx2 (ladybird homeobox 2)
- akt2 (AKT serine/threonine kinase 2)
- il6st (interleukin 6 cytokine family signal transduce)
- xbp1 (X-box binding protein 1)
- macf1a (microtubule actin crosslinking factor 1a)
- kdm7aa (lysine demethylase 7A a)
- ponzr1 (plac8 onzin related protein 1)
- trpv1 (transient receptor potential cation channel, subfamily V, member 1)
- quob (quattro b)

Set: negative regulation of protein secretion (GO:0050709)
